Organism: Homo sapiens
Source: miEAA, HMDD precursor

microRNAs (1):
- hsa-mir-296

microRNA set: Nasal Cavity Inverting Papilloma
